Disease: Familial isolated hypoparathyroidism due to agenesis of parathyroid gland
Species: Homo sapiens
Database: Orphanet rare diseases and associated genes
Description: A rare genetic endocrine disease characterized by severe hypocalcemia, seizures, hyperphosphatemia, and impaired secretion of the parathyroid hormone (PTH) by the parathyroid glands (not affecting other endocrine glands). Complications include psychomotor and growth delay, delayed dentition, and cataracts.
Identifier: ORPHA:2239
Parent terms: is a Familial isolated hypoparathyroidism

Associated genes (1):
- GCM2 (GCM transcription factor 2): disease-causing germline mutation(s) (loss of function), PMID:11602629
